# hsa-miR-4680-3p

Organism: Homo sapiens
Source: Harmonizome dataset TargetScan Predicted Conserved microRNA Targets
Set type: microRNA
Association: target gene-microRNA associations predicted using conserved miRNA seed sequences
Measurement: association by computational motif search

Genes (473):
TRIM69, COX18, RREB1, NTN1, C2orf69, SRSF5, ADAMTSL3, PRUNE2, POSTN, RYR3, MTFR1, LRRIQ3, RNF103, KCNIP4, UBA6, TMEM68, RTKN2, ATP10D, MSH6, PID1, PSMB2, JADE1, PLAT, DNAAF9, HIPK3,
SECISBP2L, L3HYPDH, PRR15, SERINC1, POGZ, NCOR2, COQ10B, PPP4R3B, ANTXR1, HLCS, CDH5, LNPK, ASXL2, HACE1, ESYT2, RUMY1, RUMY2, TTC7B, LANCL3, RUMY4, ZNF521, TRAF3, PPP1CC, VASH2, PPM1D,
MTHFD2L, KCNG3, EYA4, RBMS3, TXNDC15, ERICH3, CYCS, EIF2S1, LIN54, ZNF140, PCLAF, ARHGAP42, CLDND1, RC3H1, OTUD3, GPX8, SDC2, TIMM8B, TM4SF4, OTX2, SH2D1B, RERG, GPAM, LTN1, RNF115,
RNF138, ACSL6, ELAVL1, TFEC, PLAC8, BRWD1, MED12L, CACNA1H, SLC40A1, KDELR2, PTBP2, FAM161A, KANSL3, TRMT1L, ANKRD29, PPHLN1, MAP6, GPR83, GJC2, OPCML, ORC6, ZNF24, USP38, LHX6, ATF6,
SNAP23, TBK1, CDK6, SSR3, SLC35A1, MRPS25, HIF1A, TTPAL, LUC7L3, RANBP17, UBE2W, IRS1, GPR173, BORCS7, KDM5B, SETBP1, CA5B, PANK2, NAV2, PCDH19, TPK1, SIAH1, USP47, DCP2, SOCS3,
ISY1-RAB43, AEBP2, RAB43, VWA8, MAPRE1, SPTLC2, N4BP2, NADK, VMA21, LMNB2, HUNK, WRNIP1, GALK2, B4GALNT4, SIX4, RAI1, GPR88, NPEPPS, IPO9, SYNJ2BP, COX10, CPN1, NEDD9, TMBIM6, OLFM3,
MEF2C, NCOR1, CCDC106, SSTR2, CYRIA, FAM111A, TEX15, ALKBH8, OR51E1, CCDC6, B3GLCT, FZD10, MYO6, ERLIN2, METTL8, PPP4R3A, FAM20C, LPAR4, GRIA4, RIT1, HLTF, ABCB10, LEPROTL1, EMILIN3, TCF7L1,
MTX3, KIAA0232, AGGF1, SMCHD1, TNS3, MID2, PDAP1, DCUN1D5, STK38L, MAB21L1, YAF2, ANKRD44, SPOCK1, GFM1, NEDD4L, ALDH5A1, NLN, PBX1, HIC2, VPS13D, UNC5B, ING3, ACOT13, ZFHX4, SMAD4,
UBE2R2, CC2D2B, MAFB, FSD1L, LIMD2, TMEM33, PABIR1, TMEM248, ZFYVE26, RAB39B, ST13, ENPEP, ZDHHC20, TMEM167A, ZMIZ1, TIMM23, ANKRD40, RNF125, KIAA1671, ICOS, SPRED2, SLC9A9, TRIM23, LHX1, KLF4,
TSNAX, TBCK, EDEM3, MON2, CRELD2, CCNG2, LMO7, NDEL1, PSMA5, NEFL, ACOX1, SPRY3, TOB2, SCRT1, CLCC1, C7, MEX3B, CREBBP, TCAF1, PIP4K2C, TRIM44, KHDRBS1, CLLU1, EEF1AKMT2, FAM169A,
ARID2, TFAP2A, CYTH3, FAXC, TMCC3, MAP3K20, HYCC1, GAB1, PSEN1, ACVR1C, SOX5, SCRT2, ARHGAP19, HERC4, MIGA1, SPCS2, MAML3, FBXO11, FZD4, TANC2, NIBAN1, STRN, SLC35B4, TMEM106B, RGS7BP,
ADARB1, TMEM170B, ERVMER34-1, LZTFL1, PGRMC2, SNX24, TMEM200A, ZFHX3, TAF9B, VXN, RGS2, TAF5L, CEP41, FOXJ3, ANKRD17, LRP8, MARCHF6, SLCO3A1, PDPK1, LRRFIP2, ENPP6, LACC1, FAM204A, FUT8, TENT5D,
STAG3L4, DDX5, MOB3B, HTR1D, TAOK2, CREB5, DDX6, RAB11FIP1, ZFP62, AASS, FGF13, VAPB, FOXN2, PCSK2, SMG1, ACADSB, RHOQ, BRWD3, ABHD2, SEC62, PGF, PHIP, DCC, NUP62CL, SLC24A4,
TRAPPC6B, APBB2, KLF3, ARID4A, CHD9, SYN2, TP53INP1, NFIA, STARD9, FAT2, WAC, EBF3, UBE2L3, PCDH10, RASSF8, GNG2, NDST1, HOOK1, TMEM132E-DT, OPA1, MAK16, FXR1, WDR7, TRPC5, ABL2,
BICD2, RALGAPB, KDR, ERG, NUMBL, SYT9, AK2, PDLIM2, ARHGAP29, KITLG, FAM20B, GLI3, DDX3X, CPEB3, NR2F2, KLF12, HYCC2, GAPVD1, CAB39, SPATA18, PGM3, MTDH, CLOCK, NAV3, NUAK1,
TET2, UBE2K, MTPAP, GCLM, PLA2G12A, SIDT2, RBM8A, FZD3, SASH1, ATAD2B, PAIP2B, HTR2C, USP46, ESRRG, CTDSPL2, SPRED1, GATAD2B, NEGR1, LMLN, SMAD2, BDH1, WNT5A, TPRG1, PGM2L1, SRSF1,
ATXN3, ZC3H12C, PI15, UTP23, GDAP2, TNKS, RNF169, MYH10, MKNK1, CACNA1I, MEX3A, TET3, DCP1A, L2HGDH, GREM1, RUNX1T1, SOX4, COL4A3, NUFIP2, ARRDC4, BCL11B, CNOT6L, SV2B, PLAGL2, GABRA4,
TBC1D15, DCAF7, FNIP1, CACNA1C, EXOC5, CBX5, INSR, DNAL1, LCOR, GALNT10, VAPA, ONECUT2, PTGR3, RPRD1B, KLB, CHTF8, ZCCHC24, BTG1, TMEM245, SP1, KLHL24, PHACTR2, FBXW2, KPNA1, NRAS,
NKAIN1, ARK2N, ADAMTS5, IL17RD, SYT1, RAB8B, CD2BP2, CLIC5, LYPD6, ATP8A1, UBN2, MCTS1, C22orf46P, NAA50, HPSE, KCTD7, CBX7, RAP1GAP2, CASK, MYLK3, TMEM178B, FKTN, MLH3

Link: http://www.targetscan.org/cgi-bin/targetscan/vert_70/targetscan.cgi?mirg=hsa-miR-4680-3p
